# NEDD8 ligase activity

Organism: Sus scrofa
Source: Gene Ontology annotations
Aspect: molecular function
Evidence codes: IEA electronic annotation

Catalysis of the transfer of NEDD8 to a substrate protein via the reaction X-NEDD8 + S = X + S-NEDD8, where X is either an E2 or E3 enzyme, the X-NEDD8 linkage is a thioester bond, and the S-NEDD8 linkage is an isopeptide bond between the C-terminal amino acid of NEDD8 and the epsilon-amino group of lysine residues in the substrate.

Genes annotated directly (3):
- MDM2 (MDM2 proto-oncogene): enables, IEA
- RBX1 (ring-box 1): enables, IEA
- RNF7 (ring finger protein 7): enables, IEA

Identifier: GO:0061663
Parent terms: is a NEDD8 transferase activity; is a ubiquitin-like protein ligase activity
